Organism: Homo sapiens
Source: DisGeNET, all sources
Class: Neoplastic Process

Score 0.3 or more (96):
- ATM (ATM serine/threonine kinase)
- BRAF (B-Raf proto-oncogene, serine/threonine kinase)
- FGFR3 (fibroblast growth factor receptor 3)
- MAP2K4 (mitogen-activated protein kinase kinase 4)
- MLH1 (mutL homolog 1)
- APC (APC regulator of Wnt signaling pathway)
- EGFR (epidermal growth factor receptor)
- KRAS (KRas proto-oncogene, GTPase)
- TP53 (tumor protein p53)
- ERBB2 (erb-b2 receptor tyrosine kinase 2)
- MSH6 (mutS homolog 6)
- HRAS (HRas proto-oncogene, GTPase)
- CTNNB1 (catenin beta 1)
- PIK3CA (phosphatidylinositol-4,5-bisphosphate 3-kinase catalytic subunit alpha)
- PRKCZ (protein kinase C zeta)
- RET (ret proto-oncogene)
- BAX (BCL2 associated X, apoptosis regulator)
- DCC (DCC netrin 1 receptor)
- MDM2 (MDM2 proto-oncogene)
- MET (MET proto-oncogene, receptor tyrosine kinase)
- MSH2 (mutS homolog 2)
- PMS2 (PMS1 homolog 2, mismatch repair system component)
- PTEN (phosphatase and tensin homolog)
- ROS1 (ROS proto-oncogene 1, receptor tyrosine kinase)
- FBXW7 (F-box and WD repeat domain containing 7)
- GRK2 (G protein-coupled receptor kinase 2)
- AKT1 (AKT serine/threonine kinase 1)
- AKT2 (AKT serine/threonine kinase 2)
- ARAF (A-Raf proto-oncogene, serine/threonine kinase)
- CAMK2B (calcium/calmodulin dependent protein kinase II beta)
- CDK8 (cyclin dependent kinase 8)
- CUX1 (cut like homeobox 1)
- DAPK3 (death associated protein kinase 3)
- EP300 (EP300 lysine acetyltransferase)
- EPHA7 (EPH receptor A7)
- ERBB4 (erb-b2 receptor tyrosine kinase 4)
- KIT (KIT proto-oncogene, receptor tyrosine kinase)
- SMAD4 (SMAD family member 4)
- MATK (megakaryocyte-associated tyrosine kinase)
- MCC (MCC regulator of Wnt signaling pathway)
- MUTYH (mutY DNA glycosylase)
- NRAS (NRAS proto-oncogene, GTPase)
- NTRK1 (neurotrophic receptor tyrosine kinase 1)
- ROR1 (ROR family WNT receptor 1)
- ROR2 (ROR family WNT receptor 2)
- PAK3 (p21 (RAC1) activated kinase 3)
- PDGFRL (platelet derived growth factor receptor like)
- PHKG1 (phosphorylase kinase catalytic subunit gamma 1)
- PIM1 (Pim-1 proto-oncogene, serine/threonine kinase)
- PIK3R1 (phosphoinositide-3-kinase regulatory subunit 1)
- PMS1 (PMS1 homolog 1, mismatch repair system component)
- POLE (DNA polymerase epsilon, catalytic subunit)
- PRKCA (protein kinase C alpha)
- PRKCB (protein kinase C beta)
- PRKCH (protein kinase C eta)
- PKN1 (protein kinase N1)
- PRKCQ (protein kinase C theta)
- PRKDC (protein kinase, DNA-activated, catalytic subunit)
- PRKG2 (protein kinase cGMP-dependent 2)
- MAPK9 (mitogen-activated protein kinase 9)
- MAP2K1 (mitogen-activated protein kinase kinase 1)
- MAP2K7 (mitogen-activated protein kinase kinase 7)
- PTK7 (protein tyrosine kinase 7 (inactive))
- RAD21 (RAD21 cohesin complex component)
- RPS6KA2 (ribosomal protein S6 kinase A2)
- NEK4 (NIMA related kinase 4)
- AURKA (aurora kinase A)
- TAF1 (TATA-box binding protein associated factor 1)
- TTN (titin)
- TYK2 (tyrosine kinase 2)
- TRRAP (transformation/transcription domain associated protein)
- AXIN1 (axin 1)
- AXIN2 (axin 2)
- RIPK1 (receptor interacting serine/threonine kinase 1)
- CDC42BPB (CDC42 binding protein kinase beta)
- DLC1 (DLC1 Rho GTPase activating protein)
- CAMKK2 (calcium/calmodulin dependent protein kinase kinase 2)
- MLH3 (mutL homolog 3)
- TBK1 (TANK binding kinase 1)
- EEF2K (eukaryotic elongation factor 2 kinase)
- TNNI3K (TNNI3 interacting kinase)
- UBR5 (ubiquitin protein ligase E3 component n-recognin 5)
- CDK12 (cyclin dependent kinase 12)
- RNF43 (ring finger protein 43)
- PAK5 (p21 (RAC1) activated kinase 5)
- MARK4 (microtubule affinity regulating kinase 4)
- CAMKV (CaM kinase like vesicle associated)
- TBL1XR1 (TBL1X/Y related 1)
- NEK11 (NIMA related kinase 11)
- STK40 (serine/threonine kinase 40)
- ZNRF3 (zinc and ring finger 3)
- DCLK3 (doublecortin like kinase 3)
- TBCK (TBC1 domain containing kinase)
- FLCN (folliculin)
- NRK (Nik related kinase)
- MAP3K15 (mitogen-activated protein kinase kinase kinase 15)

Score 0.1 to 0.3 (175):
TYMS, BRD8, CDH1, FKBP5, GNAS, MMP2, MTX1, SHROOM2, ATF1, BMP4, BMP5, BMPR1A, BRCA2, KLF5, MYRF, TMEM258, CCND2, CDH3, CHD1, COL4A2, CYP17A1, DOCK3, LPAR1, EDN1, EPHA5,
ETV6, EXT2, FEN1, FGFR2, GATA3, GBA1LP, GPR35, HLA-B, HLA-F, KCNH1, KRT8, LAMA5, LAMC1, LRP1, LSAMP, SMAD3, SMAD6, SMAD7, SMAD9, MST1, DRG1, NOS1, NOTCH4, NTHL1, GPR143,
POU5F1B, RAD51B, RNF4, ATXN2, SLCO2A1, SLC22A3, TCF4, TBX3, HNF1B, TCF7L2, TRPC6, MZF1, TFEB, CUBN, SYMPK, FAM193A, RNGTT, HERC2, FADS2, GARRE1, SH2B3, ACTR1B, FRY, CLEC3A, POLD3,
CHEK2, SCAF8, RALY, PCNX1, PLCH1, MYO16, MACF1, CHRDL2, PNKD, LRIG1, ZBTB20, GREM1, OR1J2, BABAM1, LIMA1, TDP2, WWOX, RTEL1, ERAP1, L1TD1, TET2, TTC22, GPATCH1, PLEKHG6, ACOXL,
CFAP44, MYNN, GNG12, EIF4ENIF1, ZMIZ1, PREX1, DIP2B, ELOVL5, TMBIM1, NXN, HHIP, TNS3, CRTC3, PALB2, BAALC, BICC1, KCNIP4, SBF2, CABLES2, TMTC1, USHBP1, DRC8, UTP23, ACTRT3, SPSB2,
TUBA1C, TOX2, SLC22A16, RHPN2, TANC1, TENM3-AS1, BOC, BTBD9, SLC25A26, POU2AF3, PIGU, PPP1R21, RIPOR3, VTI1A, CBLN2, NEK10, ZNF827, C11orf65, DENND5B, RETREG3, HSPA12A, ZMIZ1-AS1, MAMSTR, FAM182A, DCBLD1,
POU2AF2, FMN1, ECT2L, SLC6A18, COLCA1, LINC00511, LINC01121, CASC8, CDKN2B-AS1, MZF1-AS1, TMEM238L, BAALC-AS1, RTEL1-TNFRSF6B, PCAT1, LINC00446, OBI1-AS1, PITX1-AS1, TMEM220-AS1, CCAT2, CRTC3-AS1, LINC01475, LINC01500, CCND2-AS1, LRP1-AS, LINC01173

Score below 0.1, mostly text-mined (272):
VEGFA, CDX2, SATB2, CEACAM5, HIF1A, ABCB1, TNF, ALK, CD44, KISS1, MUC2, PTGS2, FSCN1, PROM1, MIR21, CCND1, BCL2, CDKN2A, DDC, DLD, EGF, ESR2, FHIT, GSTM1, GSTT1,
HSP90AA1, IFI27, IGF1, MDM4, MRC1, ABCC1, MSH3, PIK3CB, PIK3CD, PIK3CG, PPARG, PSMD9, S100A4, S100A6, SPINK1, STAT3, TGFB1, ZNRD2, DCTN6, SIRT1, TMED7, RETREG1, KRT20, KISS1R, TICAM2,
MIR182, GAEC1, TMED7-TICAM2, H3P23, NAT1, NAT2, ANGPT1, ANGPT2, ANPEP, ANXA5, APOC1, ATOH1, ATP7A, ATP7B, BNIP2, CAST, CASP3, RUNX2, RUNX3, CD9, CD40, CDC42, CDH17, CMA1, ABCC2,
CREBBP, CRHR2, CYP1A1, CYP19A1, DNMT3B, DSG3, E2F1, E2F4, EIF4E, EIF5A, EMX2, EPHA3, EPHB2, ERBB3, F2RL2, FABP6, FKBP4, FOXM1, FLNA, FLT4, FOLH1, MTOR, GAST, GATA6, GEM,
GPC3, GLI1, CXCL1, GUCA2A, CFHR1, HMOX1, HES1, HSPA9, HSPE1, TNC, IFNB1, IFNG, IGF2, IGFBP6, IGFBP7, IL6, CXCL8, IL10, IL17A, INSR, PDX1, ITGA5, KDR, KIR3DL1, LAMP2,
LEP, LETM1, MGMT, MMP7, MMP16, MT-CO2, MTHFR, MUC1, MUC5AC, MXI1, MYC, NEU1, NME1, NOS2, NOTCH1, PAK1, PCNA, PCYT1A, PDCD1, PKHD1, PPARA, PRL, PRNP, KLK6, PTK2,
PVT1, PXN, RARB, PLAAT4, REN, RPE65, S100A3, SATB1, CCL20, CCL22, SET, SLC2A1, SLC16A1, SLC25A1, SMARCB1, SNCG, SOX2, SPINT1, SST, SYP, ADAM17, ZEB1, TEK, TGFA, TP73,
UBE2V1, UPP1, UQCRC2, UVRAG, VHL, EZR, VTN, WNT2, WT1, PDHX, LGR5, TP63, TNFSF13, FADD, APLN, ARHGEF7, SPHK1, HSPB3, SLC16A4, SLC16A3, NEURL1, PIWIL1, ADIPOQ, RPH3AL, KLK4,
GOLGA5, ABCB6, USH1C, TSPAN1, MSLN, IKZF1, ANP32B, CKAP4, KLK11, RASSF1, KDM2A, TBC1D9, NBEAL2, NOX1, HPGDS, MCAT, MCTS1, ADIPOR1, SH3GLB1, GDE1, DUOX1, SMOX, ATG16L1, IMP3, MEG3,
PARD3, EIF5A2, PARP6, KLHL1, NOD2, RTN4R, ADIPOR2, LIN28A, NANOG, PPP1R2C, ARHGAP24, CTTNBP2, FBXL20, GRDX, SLCO6A1, PIWIL4, DDX53, STING1, MACC1, GSTK1, PEDS1, PEDS1-UBE2V1, LIAT1, LINC01194, MIR15A,
MIR191, MIR193A, MIR20A, MIR223, MIR224, MIR28, MIR34A, MIR96, ZFAS1, MIR422A, MIR4435-2HG, MIR498, SNHG6, SYCE1L, MIR1288, LINC01672, MIR210HG, LINC01234, DSCAM-AS1, CAHM, LINC01638, MTCO2P12

Disease: Adenocarcinoma of large intestine
UMLS: C1319315
